microRNA set: positive regulation of histone deacetylation (GO:0031065)
Species: Homo sapiens
Database: miEAA, GO Annotations indirect mature

microRNAs (302):
hsa-let-7a-2-3p, hsa-let-7a-5p, hsa-let-7b-5p, hsa-let-7c-3p, hsa-let-7c-5p, hsa-let-7d-5p, hsa-let-7e-5p, hsa-let-7f-5p, hsa-let-7g-3p, hsa-let-7g-5p, hsa-let-7i-5p, hsa-miR-1-3p, hsa-miR-100-3p, hsa-miR-100-5p, hsa-miR-101-3p, hsa-miR-103a-3p, hsa-miR-107, hsa-miR-10b-5p, hsa-miR-1180-3p, hsa-miR-1200, hsa-miR-1202, hsa-miR-1224-5p, hsa-miR-124-3p, hsa-miR-1246, hsa-miR-1250-3p,
hsa-miR-1252-3p, hsa-miR-1253, hsa-miR-125b-5p, hsa-miR-126-3p, hsa-miR-1262, hsa-miR-1275, hsa-miR-1277-5p, hsa-miR-128-3p, hsa-miR-1296-3p, hsa-miR-1303, hsa-miR-132-3p, hsa-miR-133b, hsa-miR-136-5p, hsa-miR-137-3p, hsa-miR-138-5p, hsa-miR-142-5p, hsa-miR-144-3p, hsa-miR-146a-3p, hsa-miR-146a-5p, hsa-miR-146b-5p, hsa-miR-151a-3p, hsa-miR-151a-5p, hsa-miR-153-5p, hsa-miR-1538, hsa-miR-155-3p,
hsa-miR-155-5p, hsa-miR-15a-5p, hsa-miR-15b-5p, hsa-miR-16-5p, hsa-miR-17-5p, hsa-miR-181a-5p, hsa-miR-181b-5p, hsa-miR-181c-5p, hsa-miR-181d-5p, hsa-miR-183-5p, hsa-miR-186-5p, hsa-miR-18a-3p, hsa-miR-190a-3p, hsa-miR-1910-3p, hsa-miR-1911-3p, hsa-miR-192-3p, hsa-miR-192-5p, hsa-miR-193a-3p, hsa-miR-193b-3p, hsa-miR-194-3p, hsa-miR-195-5p, hsa-miR-196b-3p, hsa-miR-198, hsa-miR-199a-5p, hsa-miR-199b-5p,
hsa-miR-200c-3p, hsa-miR-202-3p, hsa-miR-204-5p, hsa-miR-205-3p, hsa-miR-21-5p, hsa-miR-210-3p, hsa-miR-215-5p, hsa-miR-216a-5p, hsa-miR-217-5p, hsa-miR-218-5p, hsa-miR-22-3p, hsa-miR-221-3p, hsa-miR-2355-3p, hsa-miR-23a-3p, hsa-miR-23b-3p, hsa-miR-2467-5p, hsa-miR-25-3p, hsa-miR-2682-5p, hsa-miR-26a-5p, hsa-miR-26b-5p, hsa-miR-27b-3p, hsa-miR-29c-3p, hsa-miR-301a-5p, hsa-miR-301b-5p, hsa-miR-30b-5p,
hsa-miR-31-5p, hsa-miR-3123, hsa-miR-3133, hsa-miR-3144-3p, hsa-miR-3148, hsa-miR-3157-5p, hsa-miR-3160-3p, hsa-miR-3188, hsa-miR-3190-5p, hsa-miR-32-5p, hsa-miR-323b-3p, hsa-miR-324-5p, hsa-miR-328-3p, hsa-miR-331-3p, hsa-miR-34a-3p, hsa-miR-34a-5p, hsa-miR-34b-5p, hsa-miR-34c-5p, hsa-miR-3616-3p, hsa-miR-363-3p, hsa-miR-3667-5p, hsa-miR-367-3p, hsa-miR-3689d, hsa-miR-369-3p, hsa-miR-373-3p,
hsa-miR-378a-5p, hsa-miR-3915, hsa-miR-3918, hsa-miR-3921, hsa-miR-3925-5p, hsa-miR-3926, hsa-miR-3928-3p, hsa-miR-3929, hsa-miR-3936, hsa-miR-3972, hsa-miR-3973, hsa-miR-3975, hsa-miR-3978, hsa-miR-421, hsa-miR-424-5p, hsa-miR-425-5p, hsa-miR-4251, hsa-miR-4253, hsa-miR-4289, hsa-miR-4304, hsa-miR-4324, hsa-miR-4423-3p, hsa-miR-4436b-3p, hsa-miR-4447, hsa-miR-4458,
hsa-miR-4472, hsa-miR-4474-5p, hsa-miR-4478, hsa-miR-4487, hsa-miR-449a, hsa-miR-449b-5p, hsa-miR-449c-5p, hsa-miR-4500, hsa-miR-4511, hsa-miR-4519, hsa-miR-451b, hsa-miR-4525, hsa-miR-4533, hsa-miR-4632-5p, hsa-miR-4634, hsa-miR-4649-3p, hsa-miR-4653-5p, hsa-miR-4665-5p, hsa-miR-4666b, hsa-miR-4668-5p, hsa-miR-4669, hsa-miR-4679, hsa-miR-4681, hsa-miR-4685-5p, hsa-miR-4689,
hsa-miR-4691-3p, hsa-miR-4699-5p, hsa-miR-4701-3p, hsa-miR-4716-3p, hsa-miR-4719, hsa-miR-4722-5p, hsa-miR-4723-5p, hsa-miR-4738-5p, hsa-miR-4745-3p, hsa-miR-4747-5p, hsa-miR-4755-3p, hsa-miR-4760-3p, hsa-miR-4764-5p, hsa-miR-4776-3p, hsa-miR-4779, hsa-miR-4783-3p, hsa-miR-4786-5p, hsa-miR-4793-3p, hsa-miR-4802-3p, hsa-miR-484, hsa-miR-485-5p, hsa-miR-486-3p, hsa-miR-493-5p, hsa-miR-497-5p, hsa-miR-4999-3p,
hsa-miR-5006-5p, hsa-miR-5008-5p, hsa-miR-500a-3p, hsa-miR-5010-5p, hsa-miR-5011-5p, hsa-miR-508-5p, hsa-miR-512-5p, hsa-miR-5189-3p, hsa-miR-5196-5p, hsa-miR-520c-3p, hsa-miR-520g-3p, hsa-miR-520h, hsa-miR-541-5p, hsa-miR-542-3p, hsa-miR-543, hsa-miR-544b, hsa-miR-548at-5p, hsa-miR-548e-5p, hsa-miR-548s, hsa-miR-558, hsa-miR-5583-3p, hsa-miR-5680, hsa-miR-5683, hsa-miR-5696, hsa-miR-5698,
hsa-miR-578, hsa-miR-579-3p, hsa-miR-604, hsa-miR-606, hsa-miR-6079, hsa-miR-6083, hsa-miR-6089, hsa-miR-615-3p, hsa-miR-625-5p, hsa-miR-642a-3p, hsa-miR-642b-3p, hsa-miR-644a, hsa-miR-647, hsa-miR-6504-3p, hsa-miR-6507-3p, hsa-miR-6511a-5p, hsa-miR-6512-3p, hsa-miR-656-3p, hsa-miR-661, hsa-miR-664a-3p, hsa-miR-664b-3p, hsa-miR-671-5p, hsa-miR-6720-5p, hsa-miR-6730-3p, hsa-miR-6735-5p,
hsa-miR-6736-5p, hsa-miR-6742-3p, hsa-miR-6753-5p, hsa-miR-6758-3p, hsa-miR-676-3p, hsa-miR-6762-3p, hsa-miR-6770-5p, hsa-miR-6771-3p, hsa-miR-6776-5p, hsa-miR-6783-5p, hsa-miR-6794-5p, hsa-miR-6798-5p, hsa-miR-6799-5p, hsa-miR-6805-5p, hsa-miR-6808-5p, hsa-miR-6817-3p, hsa-miR-6825-5p, hsa-miR-6828-5p, hsa-miR-6837-5p, hsa-miR-6838-5p, hsa-miR-6842-3p, hsa-miR-6849-3p, hsa-miR-6851-5p, hsa-miR-6858-5p, hsa-miR-6870-5p,
hsa-miR-6873-3p, hsa-miR-6879-5p, hsa-miR-6884-5p, hsa-miR-6893-5p, hsa-miR-7110-3p, hsa-miR-7111-5p, hsa-miR-7113-5p, hsa-miR-7153-5p, hsa-miR-7160-3p, hsa-miR-7162-3p, hsa-miR-766-3p, hsa-miR-767-5p, hsa-miR-7703, hsa-miR-7843-5p, hsa-miR-8070, hsa-miR-8076, hsa-miR-8485, hsa-miR-874-5p, hsa-miR-877-3p, hsa-miR-9-5p, hsa-miR-92a-3p, hsa-miR-92b-3p, hsa-miR-93-5p, hsa-miR-940, hsa-miR-98-5p,
hsa-miR-99a-5p, hsa-miR-99b-5p
